Gene set: Enterovirus Infections
Species: Homo sapiens
Database: Harmonizome dataset HuGE Navigator Gene-Phenotype Associations
Set type: phenotype
Association: gene-phenotype associations by automated GWAS curation
Measurement: genetic association by text-mining

Genes (14):
- CCL2 (C-C motif chemokine ligand 2)
- CD14 (CD14 molecule)
- CXCL10 (C-X-C motif chemokine ligand 10)
- CXCL8 (C-X-C motif chemokine ligand 8)
- GPX1 (glutathione peroxidase 1)
- HLA-A (major histocompatibility complex, class I, A)
- HLA-DQA1 (major histocompatibility complex, class II, DQ alpha 1)
- HLA-DQB1 (major histocompatibility complex, class II, DQ beta 1)
- HLA-DRA (major histocompatibility complex, class II, DR alpha)
- HLA-DRB1 (major histocompatibility complex, class II, DR beta 1)
- HLA-G (major histocompatibility complex, class I, G)
- IL10 (interleukin 10)
- IL10RA (interleukin 10 receptor subunit alpha)
- IL17F (interleukin 17F)
